positive regulation of interleukin-17A production
Mus musculus, Gene Ontology annotations

Any process that activates or increases the frequency, rate or extent of interleukin-17A production.

Identifier: GO:0150153
Parent terms: is a positive regulation of interleukin-17 production; is a regulation of interleukin-17A production
Regulates: positively regulates interleukin-17A production
Aspect: biological process
Evidence codes: IEA electronic annotation; ISO sequence orthology

Genes annotated directly (1):
- Btk (Bruton agammaglobulinemia tyrosine kinase): involved in, ISO; IEA
